L-histidine N(alpha)-methyltransferase activity
Aspergillus nidulans FGSC A4, Gene Ontology annotations

Catalysis of the reaction: L-histidine + 3 S-adenosyl-L-methionine <=> 3 H(+) + hercynine + 3 S-adenosyl-L-homocysteine. This reaction is the addition of three methyl groups to L-histidine to form N-alpha,N-alpha,N-alpha-trimethyl-L-histidine (also known as hercynine).

Identifier: GO:0052706
Synonyms: histidine methyltransferase activity; histidine N-methyltransferase activity; histidine-alpha-N-methyltransferase activity; S-adenosyl-L-methionine:L-histidine alpha-N-methyltransferase activity; S-adenosyl-L-methionine:L-histidine Nalpha-methyltransferase activity
Parent terms: is a S-adenosylmethionine-dependent methyltransferase activity
Aspect: molecular function
Evidence codes: IBA biological aspect of ancestor

Genes annotated directly (2):
- ANIA_11095 (class I SAM-dependent methyltransferase): enables, IBA
- ANIA_10974 (class I SAM-dependent methyltransferase): enables, IBA
